Gene set: Renal ACHN BTO:0003846 P003207
Species: Homo sapiens
Database: Enrichr library ProteomicsDB 2020
Set type: proteins with high abundance in a cell line or tissue by mass spectrometry
Resource: https://www.proteomicsdb.org/

Genes (277):
ABCC1, ACAD10, ACADVL, ACSL3, ACSL4, ACTBL2, ACTN4, ADAP1, ADAT1, AFAP1L2, AGPS, AHDC1, AHNAK, AKR1A1, AKR1B1, ALDH1A1, ALDH3B1, ANK2, ANKFY1, ANXA13, ANXA2, AP1S3, ARHGAP39, ARL4C, ARMC10,
ASPDH, AXL, BAHD1, BARD1, BCOR, C9orf43, CADM1, CAPN2, CASZ1, CAV1, CBFA2T2, CD44, CD72, CDC42, CDH2, CEP128, CFL2, CHCHD5, CIT, CKAP4, CLDN1, CNTNAP1, CORO1C, COX11, CPAP,
CPNE2, CPS1, CRYZ, CSPP1, CTSC, CYB5B, CYP4F22, CYRIA, DARS2, DCBLD2, DECR2, DEPDC7, DERL2, DHCR24, DNAJC10, DOP1B, DSC1, DYSF, ECI1, ECI2, EEA1, EGFR, EHHADH, EMP3, ENO1,
ENO3, EPC1, EPDR1, EPS8L2, ERC1, ERP29, ESYT1, EVI5, EZR, FAAP100, FABP3, FAM117B, FASTKD2, FBXO11, FBXO21, FCER1G, FDXR, FGF2, FHIP1A, FHIP2B, FKBP9, FLG2, FMNL2, GALE, GALNT12,
GAPDH, GATC, GFRA1, GLIPR1, GLS, GNB1, GNB2, GNS, GOLT1B, GSTK1, GTF2IRD1, HAPLN1, HDLBP, HIBADH, HKDC1, HMOX2, HSP90B1, HSPA12A, HSPD1, IKBIP, IQGAP1, ITGA3, ITGAV, ITGB1, ITGB8,
ITM2B, KATNB1, KDM6A, KIFC3, KLHL36, KRT1, KRT10, KRT2, KRT79, KRT9, L1CAM, LAMB1, LAMC1, LAMP1, LARP6, LATS1, LDHB, LIN7C, LMTK2, LRPPRC, LRRC59, LRRK1, LYST, MACF1, MANSC1,
MBOAT1, MCAM, MCRS1, ME3, MED13L, MET, MGST1, MPDU1, MSH5, MSRB3, MYH9, MYOF, NAGLU, NARS1, NAT14, NCEH1, NCSTN, NDEL1, NME2, NNMT, NPC1, NPC1L1, OCIAD2, OGFRL1, PDIA4,
PDIA6, PDZD11, PGRMC2, PHF12, PHF21A, PHLDA3, PIK3C2G, PLCB4, PLXNA2, PMS1, PNMA2, POLDIP2, POLI, POLR3H, PON2, PPIF, PPME1, PPP1CB, PRDM2, PRDX3, PRKAG2, PRKDC, PROCR, PROX1, PTAR1,
PTGIS, PUS7, PUS7L, RAB10, RAB21, RAB2A, RAB34, RAB3B, RAB40C, RAB5C, RAB7A, RAN, RASA1, RASAL1, RASAL2, REST, RGL2, RIN1, RNF123, RTN4, RYR1, SCIN, SDHAF2, SENP6, SEPTIN11,
SEZ6L2, SHMT2, SIK2, SLC25A13, SLC25A3, SLFN11, SNX14, SPATA20, SPTBN1, SREBF2, SSH1, SSR4, ST3GAL4, STARD13, STAT1, STEAP3, SUPT6H, TARBP1, TBC1D8B, TBX3, TCHH, THAP2, TIMM17A, TMBIM6, TMEM245,
TMPO, TNRC18, TNRC6C, TPI1, TRAM1, TRAP1, TRERF1, TRIM59, TRUB1, TSPAN4, TTC13, TTC21B, TTC31, TUSC2, TXNDC12, UGGT1, USP40, UXS1, VKORC1L1, VLDLR, VPS13D, VPS26A, VPS35, XRCC5, XRCC6,
ZBTB2, ZEB1
